GO term: protein dimerization activity
Species: Homo sapiens
Database: Gene Ontology annotations
Description: The formation of a protein dimer, a macromolecular structure consists of two noncovalently associated identical or nonidentical subunits.
Identifier: GO:0046983
Parent terms: is a protein binding
Child terms with annotated genes: protein homodimerization activity (723); protein heterodimerization activity (336)
Aspect: molecular function
Further genes annotated only to more specific terms: 894
Evidence codes: IDA direct assay; IEA electronic annotation; IMP mutant phenotype; IPI physical interaction; ISS sequence or structural similarity; TAS traceable author statement

Genes annotated directly (28):
- PPP3CA (protein phosphatase 3 catalytic subunit alpha): enables, IPI with PPP3CB PMID:11005320; IPI with PPP3CA PMID:11005320
- STAT5B (signal transducer and activator of transcription 5B): enables, ISS; IEA
- SLC4A11 (solute carrier family 4 member 11): enables, IDA PMID:22072594
- SP100 (SP100 nuclear body protein): enables, IPI with SP100 PMID:9636146
- TBX1 (T-box transcription factor 1): enables, TAS PMID:17273972
- DSC2 (desmocollin 2): enables, IPI with DSC2 PMID:27298358; IPI with DSG2 PMID:27298358
- CREB3 (cAMP responsive element binding protein 3): enables, TAS PMID:10623756
- GRM7 (glutamate metabotropic receptor 7): enables, IMP PMID:33476302
- HSP90AB1 (heat shock protein 90 alpha family class B member 1): enables, IDA PMID:7588731
- GARS1 (glycyl-tRNA synthetase 1): enables, IDA PMID:17544401; IDA PMID:17545306
- PDCD6 (programmed cell death 6): enables, IPI with PEF1 PMID:11883899; IEA
- PYCARD (PYD and CARD domain containing): enables, IDA PMID:24531343; IEA
- NSMCE3 (NSE3 component of SMC5/6 complex): enables, IDA PMID:27427983
- HNF1A (HNF1 homeobox A): enables, IPI with HNF1A PMID:12453420; IEA
- APOE (apolipoprotein E): enables, IPI with APOE PMID:22138302
- EPM2A (EPM2A glucan phosphatase, laforin): enables, IPI with EPM2A PMID:18617530
- PEF1 (penta-EF-hand domain containing 1): enables, IPI with PDCD6 PMID:11883899
- HPS1 (HPS1 biogenesis of lysosomal organelles complex 3 subunit 1): enables, IPI with HPS4 PMID:12663659
- NARS1 (asparaginyl-tRNA synthetase 1): enables, IDA PMID:9421509
- IL10 (interleukin 10): enables, IDA PMID:16982608
- ANO2 (anoctamin 2): enables, IDA PMID:23576756; IEA
- CCL11 (C-C motif chemokine ligand 11): enables, IDA PMID:9712872
- HPS4 (HPS4 biogenesis of lysosomal organelles complex 3 subunit 2): enables, IPI with HPS1 PMID:12663659
- ADD1 (adducin 1): enables, IPI with ADD1, ADD2 PMID:7642559
- ADD2 (adducin 2): enables, IPI with ADD1, ADD2 PMID:7642559
- DSG2 (desmoglein 2): enables, IDA PMID:31845994
- PPP3CB (protein phosphatase 3 catalytic subunit beta): enables, IPI with PPP3CA PMID:11005320
- NSMCE1 (NSE1 component of SMC5/6 complex): enables, IDA PMID:27427983

Genes annotated directly: enables, IEA (163):
ATOH7 TCF12 SIM1 MNT ASCL3 POLR2J3 ASCL4 ATOH1 ID1 BHLHE40 NCOA2 ANO6 ANO1 ZBED1 CCDC88C OLIG1 MYF6 ABCG4 MYCN HES2 ABCG2 ATOH8 HES1 NEUROG1 USF3
ANO3 NPAS4 NEUROG3 SIM2 POLR2J2 HEYL TCFL5 ANO9 TCF4 TCF23 MLXIP MLXIPL HELT FERD3L TCF15 THAP12 HAND2 SRF AHR BHLHE22 NEUROD1 SOHLH2 TAL1 FBXW11 MESP1
MEF2A NPAS2 MEIOSIN SCX HIF3A SREBF2 MLX HEY1 MEF2D OLIG3 ASMT NEUROD4 MYOD1 ST13P5 BMAL2 FIGLA BTRC MXD4 NEUROG2 SOHLH1 MXD3 E2F5 TCF3 ID2 POLR1D
ANO4 HEY2 EPAS1 TWIST1 HIF1A TCF21 ZBED4 NEUROD6 MYCL ZNF862 RILPL2 BHLHE41 HES5 MSGN1 NCOA1 MESP2 ZMYM1 POLR1C E2F3 ASCL2 MEF2C SREBF1 TFAP4 ABCG1 MAX
TAL2 ST13P4 NPAS1 HES4 BHLHE23 ARNT2 HES7 BMAL1 AHRR E2F6 ZBED6 BHLHA15 ASCL1 TFEB TFEC NHLH1 HAND1 MGA CLOCK LYL1 RILP MXD1 MYC TFE3 MXI1
E2F1 MYCLP1 ARNT MITF TWIST2 MYOG ABCG8 USF2 NPAS3 MEF2B ID3 ID4 HES6 ST13 BHLHA9 USF1 AIFM1 HES3 PTF1A NHLH2 BOK ANO7 ASCL5 E2F4 E2F2
MYF5 NCOA3 STRA8 ABCG5 MSC ANO5 POLR2C TCF24 NEUROD2 ASMTL OLIG2 RILPL1 POLR2J

Genes annotated directly: enables, ISS (4):
ADCY8, CEACAM1, DSG3, STAT3
